Organism: Mus musculus
Source: Gene Ontology annotations
Aspect: biological process
Evidence codes: IBA biological aspect of ancestor; IDA direct assay; IEA electronic annotation; IGI genetic interaction; IMP mutant phenotype

Genes annotated directly (102):
- Acadl (acyl-Coenzyme A dehydrogenase, long-chain): involved in, IMP PMID:9802886
- Ache (acetylcholinesterase): involved in, IMP PMID:17038428
- Acsl1 (acyl-CoA synthetase long-chain family member 1): involved in, IMP PMID:20620995
- Adcyap1 (adenylate cyclase activating polypeptide 1): involved in, IMP PMID:12239106
- Adipoq (adiponectin, C1Q and collagen domain containing): involved in, IMP PMID:24531262; IMP PMID:26166748
- Adipor1 (adiponectin receptor 1): involved in, IMP PMID:24531262
- Adipor2 (adiponectin receptor 2): involved in, IMP PMID:24531262
- Adrb1 (adrenergic receptor, beta 1): involved in, IGI with Adrb2, Adrb3 PMID:12387862; IMP PMID:22728333
- Adrb2 (adrenergic receptor, beta 2): involved in, IGI with Adrb3, Adrb1 PMID:12387862
- Adrb3 (adrenergic receptor, beta 3): involved in, IGI with Adrb2, Adrb1 PMID:12387862; IMP PMID:7493988
- Alms1 (ALMS1, centrosome and basal body associated): involved in, IMP PMID:27803297
- Alpl (alkaline phosphatase, liver/bone/kidney): involved in, IDA PMID:33981039
- Apc (APC, WNT signaling pathway regulator): involved in, IMP PMID:26948948
- Appl2 (adaptor protein, phosphotyrosine interaction, PH domain and leucine zipper containing 2): involved in, IMP PMID:29467283
- Bscl2 (BSCL2 lipid droplet biogenesis associated, seipin): involved in, IMP PMID:27748422
- Cav1 (caveolin 1, caveolae protein): involved in, IMP PMID:15734843
- Ccr2 (C-C motif chemokine receptor 2): involved in, IMP PMID:24906148
- Cd36 (CD36 molecule): involved in, IMP PMID:25596128
- Cebpb (CCAAT/enhancer binding protein beta): involved in, IMP PMID:15762841
- Cmklr1 (chemerin chemokine-like receptor 1): involved in, IMP PMID:26972253
- Cnot3 (CCR4-NOT transcription complex, subunit 3): involved in, IMP PMID:28032897
- Cpt2 (carnitine palmitoyltransferase 2): involved in, IMP PMID:25578732
- Cxcr4 (C-X-C motif chemokine receptor 4): involved in, IMP PMID:25016030
- Dbh (dopamine beta hydroxylase): involved in, IMP PMID:9139828
- Decr1 (2,4-dienoyl CoA reductase 1, mitochondrial): involved in, IMP PMID:19578400
- Dio2 (deiodinase, iodothyronine, type II): involved in, IMP PMID:11696583
- Dync1h1 (dynein cytoplasmic 1 heavy chain 1): involved in, IMP PMID:20887786
- Ebf2 (early B cell factor 2): involved in, IMP PMID:26844207
- Ehmt1 (euchromatic histone methyltransferase 1): involved in, IMP PMID:24196706
- Elovl3 (ELOVL fatty acid elongase 3): involved in, IMP PMID:16326704
- Elovl6 (ELOVL fatty acid elongase 6): involved in, IMP PMID:26628376
- Epas1 (endothelial PAS domain protein 1): involved in, IMP PMID:26572826
- Esrrg (estrogen-related receptor gamma): involved in, IMP PMID:17229846
- Fabp4 (fatty acid binding protein 4, adipocyte): involved in, IGI with Fabp5 PMID:24603714
- Fabp5 (fatty acid binding protein 5, epidermal): involved in, IGI with Fabp4 PMID:24603714
- Ffar4 (free fatty acid receptor 4): involved in, IMP PMID:27853148
- Fgf21 (fibroblast growth factor 21): involved in, IMP PMID:22302939
- Fh1 (fumarate hydratase 1): involved in, IMP PMID:27554470
- G0s2 (G0/G1 switch gene 2): involved in, IMP PMID:24556704
- Gadd45g (growth arrest and DNA-damage-inducible 45 gamma): involved in, IMP PMID:25071184
- Gatm (glycine amidinotransferase (L-arginine:glycine amidinotransferase)): involved in, IMP PMID:28844881
- Ghrl (ghrelin): involved in, IMP PMID:19666521
- Gja1 (gap junction protein, alpha 1): involved in, IMP PMID:27626200
- Gnas (GNAS complex locus): involved in, IMP PMID:20374964; IEA
- Gpr3 (G-protein coupled receptor 3): involved in, IMP PMID:26455425
- Grb10 (growth factor receptor bound protein 10): involved in, IMP PMID:24746805
- Hadh (hydroxyacyl-Coenzyme A dehydrogenase): involved in, IMP PMID:21990309
- Hcrt (hypocretin): involved in, IMP PMID:23700511
- Hdac3 (histone deacetylase 3): involved in, IMP PMID:28614293
- Hsf1 (heat shock factor 1): involved in, IMP PMID:26344102
- Igf1r (insulin-like growth factor I receptor): involved in, IMP PMID:26910308
- Il13 (interleukin 13): involved in, IMP PMID:24906148
- Il18 (interleukin 18): involved in, IMP PMID:26656097
- Il4 (interleukin 4): involved in, IMP PMID:24906148
- Il4ra (interleukin 4 receptor, alpha): involved in, IMP PMID:24906148
- Irf4 (interferon regulatory factor 4): involved in, IMP PMID:24995979
- Jak2 (Janus kinase 2): involved in, IMP PMID:26515423
- Kdm1a (lysine (K)-specific demethylase 1A): involved in, IMP PMID:27566776
- Kdm3a (lysine (K)-specific demethylase 3A): involved in, IMP PMID:19194461
- Kdm6b (KDM1 lysine (K)-specific demethylase 6B): involved in, IMP PMID:26625958
- Ksr2 (kinase suppressor of ras 2): involved in, IMP PMID:28180061
- Lcn2 (lipocalin 2): involved in, IMP PMID:20332347
- Lep (leptin): involved in, IMP PMID:27986616
- Lepr (leptin receptor): involved in, IMP PMID:11003997
- Letmd1 (LETM1 domain containing 1): involved in, IDA (occurs in brown adipocyte) PMID:34910916; IDA PMID:36334589
- Lpin1 (lipin 1): involved in, IMP PMID:23028044
- Mfap2 (microfibrillar-associated protein 2): involved in, IMP PMID:24458361
- Mfn2 (mitofusin 2): involved in, IMP PMID:28539390
- Ogt (O-linked N-acetylglucosamine (GlcNAc) transferase (UDP-N-acetylglucosamine:polypeptide-N-acetylglucosaminyl transferase)): involved in, IMP PMID:28637651
- Oma1 (OMA1 zinc metallopeptidase): involved in, IMP PMID:22433842
- Oxt (oxytocin): involved in, IMP PMID:18071238
- Oxtr (oxytocin receptor): involved in, IMP PMID:24002032
- Pdgfc (platelet-derived growth factor, C polypeptide): involved in, IMP PMID:27492130
- Pemt (phosphatidylethanolamine N-methyltransferase): involved in, IMP PMID:26113536
- Per2 (period circadian clock 2): involved in, IMP PMID:24049733
- Phox2b (paired-like homeobox 2b): involved in, IMP PMID:21977017
- Plac8 (placenta-specific 8): involved in, IMP PMID:21982742
- Ppargc1a (peroxisome proliferative activated receptor, gamma, coactivator 1 alpha): involved in, IMP PMID:15454086
- Ppargc1b (peroxisome proliferative activated receptor, gamma, coactivator 1 beta): involved in, IMP PMID:17090215
- Prdm16 (PR domain containing 16): involved in, IMP PMID:24439384; IMP PMID:24703692
- Prkab1 (protein kinase, AMP-activated, beta 1 non-catalytic subunit): involved in, IGI with Prkab2 PMID:27411013
- Prkab2 (protein kinase, AMP-activated, beta 2 non-catalytic subunit): involved in, IGI with Prkab1 PMID:27411013
- Prlr (prolactin receptor): involved in, IMP PMID:18253483
- Pth2r (parathyroid hormone 2 receptor): involved in, IMP PMID:22159128
- Scd1 (stearoyl-Coenzyme A desaturase 1): involved in, IMP PMID:15210843; IMP PMID:19429677
- Sfxn5 (sideroflexin 5): involved in, IDA PMID:36334589
- Sirt6 (sirtuin 6): involved in, IMP PMID:28723567
- Sln (sarcolipin): involved in, IMP PMID:22961106
- Smarca4 (SWI/SNF related, matrix associated, actin dependent regulator of chromatin, subfamily a, member 4): involved in, IDA PMID:34910916
- Stat6 (signal transducer and activator of transcription 6): involved in, IMP PMID:24906148
- Syk (spleen tyrosine kinase): involved in, IMP PMID:29235464
- Thra (thyroid hormone receptor alpha): involved in, IMP PMID:21652727
- Trpm8 (transient receptor potential cation channel, subfamily M, member 8): involved in, IMP PMID:22241835; IBA
- Trpv2 (transient receptor potential cation channel, subfamily V, member 2): involved in, IMP PMID:26882545
- Tshr (thyroid stimulating hormone receptor): involved in, IMP PMID:18559984
- Ucp1 (uncoupling protein 1 (mitochondrial, proton carrier)): involved in, IMP PMID:28630339; IBA
- Ucp2 (uncoupling protein 2 (mitochondrial, proton carrier)): involved in, IMP PMID:28130074; IBA
- Ucp3 (uncoupling protein 3 (mitochondrial, proton carrier)): involved in, IBA
- Vegfa (vascular endothelial growth factor A): involved in, IMP PMID:26683794
- Ybx2 (Y box protein 2): involved in, IMP PMID:28970281
- Zbtb7b (zinc finger and BTB domain containing 7B): involved in, IMP PMID:28784777
- Zfp516 (zinc finger protein 516): involved in, IMP PMID:25578880

GO term: positive regulation of cold-induced thermogenesis
Any process that activates or increases the frequency, rate or extent of cold-induced thermogenesis.
Identifier: GO:0120162
Parent terms: is a positive regulation of multicellular organismal process; is a regulation of cold-induced thermogenesis
Regulates: positively regulates cold-induced thermogenesis
